Organism: Danio rerio
Source: Alliance of Genome Resources disease annotations
Evidence codes: IEA electronic annotation

Associated genes (2):
- gja5a (gap junction protein, alpha 5a): implicated via orthology, IEA based on GJA5 (Hsa)
- gja5b (gap junction protein, alpha 5b): implicated via orthology, IEA based on GJA5 (Hsa)

Disease: atrial standstill 1
A heart conduction disease that is characterized by a transient or permanent absence of electrical and mechanical atrial activity and that has material basis in coinheritance of a variant in the SCN5A gene in combination with a rare connexin-40 genotype.
Identifier: DOID:0080662
Synonyms: Atrial Cardiomyopathy with Heart Block; Atrial Standstill; Atrial Standstill 1, Digenic; ATRST1; familial cardiomyopathy with conduction disturbance
Parent terms: is a autosomal dominant disease; is a heart conduction disease; is a Atrial Dilation and Standstill; is a Heart Block
